# EBF2 (EBF transcription factor 2)

Organism: Homo sapiens
Source: ChEA3 tissue library, pancreas
Content: genes co-expressed with the factor in samples of this tissue

Co-expressed genes (300):
CCDC144NL, LCN15, FAM90A2P, MYH13, AC136616.1, ADCYAP1R1, FGF13, NTRK3, RP11-332P22.2, ZNF646P1, CECR7, PRR20C, SLC6A10P, ABCA9, SLC29A4P2, KCNA1, GOLGA8EP, PRR20A, PRR20B, PRR20D, PRR20E, NEGR1, CT476828.21, CT476828.5, MROH5,
RP11-231I13.2, DIPK2B, SULT1C5P, ALG11, FPGT-TNNI3K, SPATA31A1, FAM166AP6, CYP4A11, RP11-822E23.6, DMRTC2, FOXD4L5, SLCO1A2, EPHA3, RP11-9J18.1, OR10U1P, PES1P1, AC008072.1, OR9G3P, ANTXRL, OPN1MW3, RP11-104C4.2, ABCD1P2, RP11-12D5.4, PPP1R26P2, AQP7P5,
REXO1L6P, RP13-580B18.2, TCAF2, GALR1, C8orf34, USP17L15, SFTPB, SHISA9, GRIK3, RARRES2P7, KCNN2, FAM47DP, SALL1P1, USP17L23, SLC22A25, PCBP3, RP11-169L17.3, BPIFA3, RP11-432M8.5, DUX4L34, SPATA31A3, AKR1B15, CTD-2535P7.2, RP11-486O13.3, TEKTL1,
MTCO1P9, RP11-726G1.1, APOL4, CPN2, GSTM2, CH507-254M2.6, PRAMEF25, NUP210P1, HLA-L, IGFL4, SPATA31B1P, USP17L2, ERVW-1, RP11-21C4.5, RP11-402K9.1, KCNT1, ROCK1P1, NXF4, GOLGA8R, UBQLN3, MPP4, RP11-114H7.2, PABPC1P12, RP11-407P18.1, COL6A5,
AL023806.1, INSRR, KLF8, TTC24, CHAT, TEX13D, HM190170.1, OR7E94P, DLGAP2, RP11-12A20.6, MROH4P, CYP2E1, SPMIP8, OR2T27, SPATA31E1, OR4A21P, GJA8, TCP10L3, USP6, CST9, PATE4, ITIH3, KIAA2012, GRIN2B, LMAN1L,
ZSCAN5B, KRT17P5, SPATA31E2P, SHC4, STK33, COL20A1, TUBB8, CCDC125, TTC34, ZKSCAN3, PRDM13, CYB5R5, CETN1, CDH8, RP11-455G16.1, MGAT4C, GOLGA6L22, GOLGA8F, PDZD9, RBM22P6, CT476828.20, PCSK5, ABCA6, CFAP92, CLUHP5,
OR11A1, SIGLEC8, CLUHP11, SIGLEC21P, TOGARAM2, CYB5R4, SLC14A2, ABCB10P1, UTS2B, GOLGA2P11, RP11-452D2.2, MYCLP2, RGR, KLRD1, PCDHA4, FAM169BP, KYNU, GADL1, DNAH11, ZNF670-ZNF695, TMEM255B, RDH16, BAGE2, TMC3, EPS15P1,
CAPS2, TUBB8P5, KCNB1, MTND2P20, RPL3L, TPH2, ZC3H11D, GS1-590J6.2, PCARE, TBC1D28, MYORG, SPATA31D3, DNAJB8, RP11-536C10.21, MED15P7, POU2AF1, FAM166AP5, WDR89, TEX9, SPATA31D2P, ANKRD20A19P, RP11-395L14.13, SRARP, LPA, RP11-548K12.5,
SSX3, KCNV1, HPSE2, AC136352.1, LECT2, DNM1P34, DUX4L45, RP11-1212A22.7, GAGE1, ZAN, B4GALNT2, SPATA31D5P, TMC2, ZIC4, SIGLEC29P, MCF2L2, ACSM5P1, PDE12, MTRFR, AC105342.1, SNRPCP18, OR4C4P, SLC27A5, IRX6, CYP4A22,
OTOG, GALNTL6, ARL10, HNRNPA1P54, TBC1D3P5, DNAAF4, CLN5, TBC1D29P, C16orf78, SHANK1, HTRA4, SLC7A15P, RP5-1000K24.2, SUCLG2P4, RP11-124L9.2, FRG2LP, CYP11B2, RP5-1063M23.3, TLR12P, CHP2, AZGP1P1, ACTRT1, IZUMO1R, INO80C, ZNF562,
NPAP1P4, PRAMENP, FTO, REXO1L1P, ZIC3, AC002523.1, OR14C36, XKR4, CDKL5, USP17L7, OLA1P3, OR5AM1P, RAC1P6, DNM1P46, GLIPR1L2, KATNAL2, CHIAP2, RP11-684B2.5, OR5D15P, DNM1P51, KLK2, OR2T3, OR5D14, KCNA2, TTC7B,
TAF1L, CTCFL, ADGRD1, DRC11L, ARHGAP22, SIAH1P1, WTIP, EIF4E, ZNF519, C12orf60, CLCNKB, ZNF200, ACADSB, MTCO1P47, ADAMTS4, BX072566.1, OTOL1, SPATA31D1, OR4D6, LRTM2, SLC5A10, LILRB5, ADH4, VGLL3, RCVRN
